Organism: Homo sapiens
Source: ChEA3 tissue library, lung
Content: genes co-expressed with the factor in samples of this tissue

Co-expressed genes (300):
MARVELD2, RPGRIP1, WNT3, SYT14, RAD54L2, RP11-113I24.1, AC073055.2, MYOG, ERCC4, RP11-93O17.2, FGF8, GPR85, CHST5, AHDC1, RP11-43P5.1, PAK3, CACNG2, PAX5, KIAA1210, DCUN1D3, TNFRSF13C, NLGN3, RP11-354K4.1, TIAL1, BCDIN3D,
RNASEH2B, CNKSR2, ZNF100, PDGFA, KCNJ3, AL513523.1, AL513523.2, SHOX, FAM110B, LRRC37A, ACVR2A, RP5-994D16.11, HMGN1P14, NMD3, EFR3B, TOX4, FGF18, PRLHR, PTGIR, OR5H1, NTNG1, GPATCH2, SULT1A1, ANKS1B, RPSAP34,
GRM3, USP49, TRIM45, MIOXP1, ADH6, CT47A12, PARD6B, RP11-613E4.5, TIMM50, FBXL17, ARID3A, SNX18P4, RP11-473P24.2, FAM234B, TRIM41, ZNF652, FAM184B, ACVR2B, SDC3, SENP2, LLNLF-187D8.1, DNASE1, CDKAL1, ZNF333, TRPM4,
KLLN, REXO1L3P, FADS3, C1DP3, SCUBE1, AC068042.1, GRIN2A, PPARA, OR4A4P, OSBPL6, RP4-569D19.5, BTBD9, VN1R36P, OR5K3, MTHFD2P1, MROH4P, KLF2P4, CTSLP2, ZNF578, PLEKHA3, AC073072.6, RBMXL3, UBTFL9, FMR1, PCDHB1,
PGBD4, CST9, ASAP1, RP11-288D15.1, RALYL, ATP7A, CPEB1, SLC30A7, SLC60A2P1, RP11-334E6.2, PDYN, CNR2, HAUS5, CADPS, MYO9A, PGAM1P13, NATP, ZNF268, C10orf67, MIA2, DPP6, CNGB3, OR8K4P, ZNF546, RAD51C,
DAW1, PDE11A, PLCE1, CYCSP35, DR1, ZNF70, CTD-2369P2.10, U2AF1L4, SPATA31D5P, MARVELD3, CNNM2, SRCIN1, GPR35, CCNC, CTC-360J11.7, THRB, RP13-146A14.1, SLC2A4, CPNE6, PCNX2, TRIM72, CELF4, ZNF570, P2RY10BP, PCDHGA10,
NTF6G, KRT125P, ELAVL3, RP11-101E19.8, PCDH9, DEFB132, ATP1B2, ADNP, BAP1, OR10J9P, CAMK2B, FLYWCH1P1, BPIFB6, ATP5F1A, RP11-321E2.2, KLHL30, ZNF397, KANK1, NR6A1, ENPP1, PDE4DIPP1, ZNF479, ZNF26, FNDC7, PRCP,
GPLD1, RESP18, ZNHIT1, BTBD7P1, MON1B, ABC7-42418200C9.1, VDAC1P8, PATE1, CICP11, BAG4, STRIP2, RP11-59D5__B.3, RP11-314A15.3, ABC9-43961700F1.1, RP11-267N12.2, FABP3P2, CICP20, REXO1L5P, KRTAP6-3, CTD-2533G20.1, MESTP2, PPM1N, RP11-54P19.1, OR4E1, ZSWIM1,
OR5B19P, HSD3BP2, USF1, C1QBPP1, PHB2P1, AGGF1P7, FAM90A15, CD47, TTC39C, MAFF, MTHFD2P6, XXBAC-BPGBPG24O18.1, RP11-49K24.9, OR2F2, SUZ12P1, LRIT1, GDPGP1, AC083899.1, SLC4A1, RSRC1, RP11-451G4.2, DSPP, OR6B3, MAPKAPK5P1, RP11-402P6.2,
RP11-366M4.19, GSX1, RP11-111A24.2, OR6C3, GARIN5B, UQCRC2P1, TRIM60P15, ZNF646P1, CICP13, OR2AP1, C16orf78, KRT8P25, OR10J5, COX11P1, OR11H2, ASNSP3, GABBR2, FP325317.1, MAPK6P4, KCTD9P6, ACTL9, RP11-424I3.1, IQCF4P, CTD-3051L14.14, NTF6A,
DPF3, B3GALNT2P1, FOXN3P1, OSBPL9P4, PRPS1P1, KNOP1P1, GUCY2F, KRTAP10-3, FOLH1B, NHLRC2, SRIP1, ELOBP3, RNF150, AVPR1B, RP11-122C5.2, NOX4, AMMECR1, LACTBL1, SPATA31A1, HSP90AB7P, RP11-228G3.1, CTD-3233P19.7, RP11-228O6.2, AMER3, KXD1,
GCNT4, RP11-361A21.3, ZNF280B, OR10Z1, RP11-10I6.2, AC090505.5, ME2, RP11-560G2.2, MTND1P5, MOS, GUSBP8, RHD, KBTBD7, RP11-534I8.1, HAGH, RAD52, VAMP2, AC000362.1, AC000367.1, RP11-38O23.4, MTND1P31, NKX3-1, OR9K2, ZNF778, LRRC34P2

Transcription factor: NEUROD1 (neuronal differentiation 1)
